# PMC4330385-supp Gkv024 nar-03005-x-2014-File010.pdf-15-EPHA8 EPHA8

Organism: Homo sapiens
Source: Enrichr library Rummagene kinases
Set type: gene sets mined from supplementary tables of open-access papers
Resource: https://rummagene.com/

Genes (26):
- SPOCD1 (SPOC domain containing 1)
- STK40 (serine/threonine kinase 40)
- SLC9A1 (solute carrier family 9 member A1)
- COL9A2 (collagen type IX alpha 2 chain)
- FNDC5 (fibronectin type III domain containing 5)
- NR0B2 (nuclear receptor subfamily 0 group B member 2)
- PTP4A2 (protein tyrosine phosphatase 4A2)
- CSMD2 (CUB and Sushi multiple domains 2)
- FOXJ3 (forkhead box J3)
- PTAFR (platelet activating factor receptor)
- SELENON (selenoprotein N)
- WASF2 (WASP family member 2)
- AHDC1 (AT-hook DNA binding motif containing 1)
- SLC2A1 (solute carrier family 2 member 1)
- TCEA3 (transcription elongation factor A3)
- KCNQ4 (potassium voltage-gated channel subfamily Q member 4)
- AK2 (adenylate kinase 2)
- KDF1 (keratinocyte differentiation factor 1)
- STX12 (syntaxin 12)
- SRSF10 (serine and arginine rich splicing factor 10)
- YARS1 (tyrosyl-tRNA synthetase 1)
- EPB41 (erythrocyte membrane protein band 4.1)
- DLGAP3 (DLG associated protein 3)
- TMEM39B (transmembrane protein 39B)
- CEP85 (centrosomal protein 85)
- HCRTR1 (hypocretin receptor 1)

Study: PMC4330385
